Organism: Homo sapiens
Source: Gene Ontology annotations
Aspect: molecular function
Evidence codes: EXP inferred from experiment; IBA biological aspect of ancestor; IDA direct assay; IEA electronic annotation; IMP mutant phenotype; ISS sequence or structural similarity; NAS non-traceable author statement; TAS traceable author statement

Genes annotated directly (12):
- ACP3 (acid phosphatase 3): enables, IDA PMID:18940592; IEA; ISS
- ENPP3 (ectonucleotide pyrophosphatase/phosphodiesterase 3): enables, IEA
- NT5E: enables, TAS PMID:2129526; EXP PMID:21933152; IDA PMID:22997138; IDA (has input cytidine 5'-monophosphate(2-); has input adenosine 5'-monophosphate(2-); has input uridine 5'-monophosphate(2-)) PMID:22997138; 8 more
- NT5C2: enables, IDA PMID:10092873; EXP PMID:12907246; IDA PMID:1659319; IDA (has input 2'-deoxyguanosine 5'-monophosphate(2-)) PMID:1659319; 10 more
- NT5M: enables, IDA PMID:16004879; IEA; IBA
- NT5DC4: enables, IBA; IEA
- NT5C1B: enables, TAS; IEA; ISS; IBA
- NT5C: enables, IEA; IBA
- ALPL (alkaline phosphatase, biomineralization associated): enables, IEA
- NT5C1A: enables, IDA PMID:11133996; NAS PMID:11133996; IDA (has input adenosine 5'-monophosphate(2-)) PMID:34814800; IDA (has input adenosine 5'-monophosphate(2-)) PMID:599155; 4 more
- NT5C3A: enables, IDA PMID:10942414; IDA (part of CMP catabolic process; occurs in cytosol; has input cytidine 5'-monophosphate) PMID:11795870; IDA (part of dCMP catabolic process; occurs in cytosol; has input 2'-deoxycytosine 5'-monophosphate) PMID:11795870; IDA (part of UMP catabolic process; occurs in cytosol; has input uridine 5'-monophosphate) PMID:11795870; 6 more
- NT5C3B: enables, EXP PMID:23223233; TAS; IEA

Further genes annotated to more specific terms (1):
- HDDC2 (HD domain containing 2)

GO term: 5'-nucleotidase activity
Catalysis of the reaction: a nucleoside 5'-phosphate + H2O = a nucleoside + phosphate.
Identifier: GO:0008253
Synonyms: 5' nucleotidase activity
Parent terms: is a nucleotidase activity
Child terms with annotated genes: 5'-deoxynucleotidase activity (6)
